microRNA set: inositol-1,3,4,5,6-pentakisphosphate 3-phosphatase activity (GO:0030351)
Species: Homo sapiens
Database: miEAA, GO Annotations indirect mature

microRNAs (5):
hsa-miR-1-3p, hsa-miR-340-5p, hsa-miR-374b-5p, hsa-miR-454-5p, hsa-miR-4670-3p
